Organism: Homo sapiens
Source: Harmonizome dataset CCLE Cell Line Proteomics
Set type: cell line
Association: gene-cell line associations by differential expression of genes across cell lines
Measurement: protein expression by mass spectrometry

Genes (311):
CBR4, IRS2, CD151, PTDSS1, MTM1, GFOD1, SYTL5, TTL, ARFIP2, MTMR1, LRCH2, TFPI, APAF1, MRPL57, XPA, MRPS28, AMBRA1, SETMAR, PUS7L, FGFBP1, ESCO2, ALCAM, MANBA, ALKBH1, SLIT1,
FAM20B, NOMO1, NDUFAF4, PPIC, PROSER1, PTGES, IFT81, RAB33B, S100A9, UACA, NSUN2, CDC42BPB, WDFY3, POT1, RAB25, GUF1, SCD5, RASAL2, MDM2, PDS5A, PACSIN1, SCAMP2, LRP8, GRIPAP1, MBOAT1,
RPL12, SC5D, DAD1, MYO5C, STEAP3, PFDN2, TEX2, DCTN2, NDRG3, RANBP17, TSPAN9, COX7A2L, RASSF5, SYT1, SERPINA3, BID, SEMA4B, RAB27A, ALKBH8, HLA-B, STK26, CIAPIN1, GTF2H4, MTRES1, ADD3,
VIL1, ZNF579, ASNS, RCE1, GYS1, CDK2AP1, SPINT2, ALAS1, OCIAD1, CCDC85B, SCN11A, PPTC7, UTP3, EHF, SAR1B, PTK7, PELO, LGALS3BP, PTBP1, HDDC2, LRMDA, TMEM201, CTPS1, PAX9, MAD2L1BP,
PPA2, ELF3, ETV3, ARMC1, PXN, BZW1, EEF1D, RUBCN, PRKD1, S100A11, HSD17B10, NFX1, METTL14, PNN, FBXW11, PEX16, HACD2, ARRB2, MICA, AP2A2, PTAR1, MAP3K3, HSPB8, PBX1, ABHD17B,
CTSK, AASS, BBX, RRP12, NOP58, MINK1, PRDM2, CBX1, ATP5F1C, CHMP1A, STK4, GSTZ1, SARS2, MED11, GORAB, GTF2H5, CHMP2A, PFKP, TTC7B, MB, PTEN, SPHK2, CHD6, ABCE1, PLEC,
RPS4X, PCBP2, ARL6, GTSE1, MYBBP1A, CLCN7, AGR3, WAS, SLC20A1, DGKH, FSCN1, COPB2, CCDC57, MICOS10, H2AC21, PEX2, PRDX3, BCL7B, CAMKK2, SLC35C1, RNF40, ATP2B4, SCFD2, RAB7A, AMOTL2,
SNX19, DGKA, BRAP, SMIM13, LIN7A, HMGA1, FBXO7, OASL, SURF4, NT5DC1, STAT1, AIMP1, NAXD, NAPG, ACAD10, ACOT7, GBE1, IL13RA1, GRSF1, MIEF1, SYPL1, YEATS2, CRYBG2, GPR107, SMC2,
PHACTR4, RNASEH1, NFIX, CENPP, TLCD3A, SIRT7, NDOR1, ATP5MK, R3HDM2, TBC1D12, MED29, DNAJB4, GLUD2, HMCN1, MYO1C, SHROOM3, ERBIN, PTCD3, NR5A1, AKAP1, SUV39H2, RUSC1, HIF1AN, TPST1, CELF1,
SPATS2L, ACOX1, NCK1, CCNB2, PWWP2A, FOXC1, FAM3A, CEP350, RTN2, RPL13A, OARD1, PROS1, VCPIP1, SETD5, SLC38A10, USO1, FLT4, USP10, SMIM20, PPP6R2, PNMA1, ZBTB3, TGFBR3, CYTH3, ZNF22,
DHRS2, NDFIP2, FOXA1, WDR45, PHLDB2, SPTAN1, MAPK9, OTUD5, PLEKHH3, MRPL41, DDX19B, NUMB, KRT79, HLA-DRA, DIPK1A, E2F6, ILF2, GDE1, ZC3H7A, ABT1, CIAO3, NDUFAF2, WDR83, PGAP6, YJU2,
ATP5PO, HACL1, RPAP3, SUGP2, AGK, BTF3L4, FAM234B, MTMR14, STAP2, SLC5A6, CEBPD, SFPQ, H1-2, ATP1A4, ITGB8, HSD17B4, DCD, ZFAND6, ESD, RBKS, DOCK11, NLRP6, ARID3B, C17orf75, CLN6,
BRPF3, EPS15L1, TNC, ZNRF1, MYH3, TBC1D22B, RPL27A, PDIA6, MITF, MANEAL, SLC25A3

Set: DMS114_LUNG
Small Cell Lung Cancer cell line (Cancer Cell Line Encyclopedia)
Link: https://depmap.org/portal/cell_line/DMS114_LUNG
